Pathway: endothelin signaling pathway
Species: Homo sapiens
Database: Rat Genome Database Pathway Ontology annotations
Description: Endothelins represent a family of three vasoconstrictor peptides that play a role in several intracellular signaling pathways and have been associated with hypertension, heart failure and myocardial infarction.
Identifier: PW:0000506
Parent terms: is a peptide and protein hormone signaling pathway
Evidence codes: EXP inferred from experiment; ISO sequence orthology; ISS sequence or structural similarity; TAS traceable author statement

Genes annotated directly (6):
- NOS2 (nitric oxide synthase 2): ISS PMID:16552365
- EDN1 (endothelin 1): EXP from PID; TAS PMID:15124920
- NFATC3 (nuclear factor of activated T cells 3): ISS PMID:15016802
- EDNRB (endothelin receptor type B): EXP from PID; ISO PMID:20409845
- EDNRA (endothelin receptor type A): EXP from PID; ISO PMID:20409845
- ECE1 (endothelin converting enzyme 1): ISO PMID:15733912

Genes annotated directly: EXP from PID (59):
- ADCY1 (adenylate cyclase 1)
- ADCY2 (adenylate cyclase 2)
- ADCY3 (adenylate cyclase 3)
- ADCY4 (adenylate cyclase 4)
- ADCY5 (adenylate cyclase 5)
- ADCY6 (adenylate cyclase 6)
- ADCY7 (adenylate cyclase 7)
- ADCY8 (adenylate cyclase 8)
- ADCY9 (adenylate cyclase 9)
- AKT1 (AKT serine/threonine kinase 1)
- BCAR1 (BCAR1 scaffold protein, Cas family member)
- CDC42 (cell division cycle 42)
- COL1A2 (collagen type I alpha 2 chain)
- COL3A1 (collagen type III alpha 1 chain)
- CRK (CRK proto-oncogene, adaptor protein)
- CYSLTR1 (cysteinyl leukotriene receptor 1)
- CYSLTR2 (cysteinyl leukotriene receptor 2)
- EDN2 (endothelin 2)
- EDN3 (endothelin 3)
- FOS (Fos proto-oncogene, AP-1 transcription factor subunit)
- GNA11 (G protein subunit alpha 11)
- GNA12 (G protein subunit alpha 12)
- GNA14 (G protein subunit alpha 14)
- GNA15 (G protein subunit alpha 15)
- GNAI1 (G protein subunit alpha i1)
- GNAI2 (G protein subunit alpha i2)
- GNAI3 (G protein subunit alpha i3)
- GNAL (G protein subunit alpha L)
- GNAO1 (G protein subunit alpha o1)
- GNAQ (G protein subunit alpha q)
- GNAZ (G protein subunit alpha z)
- HRAS (HRas proto-oncogene, GTPase)
- JAK2 (Janus kinase 2)
- JUN (Jun proto-oncogene, AP-1 transcription factor subunit)
- MAP2K1 (mitogen-activated protein kinase kinase 1)
- MAP2K2 (mitogen-activated protein kinase kinase 2)
- MAPK1 (mitogen-activated protein kinase 1)
- MAPK14 (mitogen-activated protein kinase 14)
- MAPK3 (mitogen-activated protein kinase 3)
- MAPK8 (mitogen-activated protein kinase 8)
- MMP1 (matrix metallopeptidase 1)
- PLA2G4A (phospholipase A2 group IVA)
- PLCB1 (phospholipase C beta 1)
- PLCB2 (phospholipase C beta 2)
- PLCB3 (phospholipase C beta 3)
- PRKCA (protein kinase C alpha)
- PRKCD (protein kinase C delta)
- PRKCE (protein kinase C epsilon)
- PRKCG (protein kinase C gamma)
- PRKCH (protein kinase C eta)
- PRKCQ (protein kinase C theta)
- PTK2B (protein tyrosine kinase 2 beta)
- RAC1 (Rac family small GTPase 1)
- RAF1 (Raf-1 proto-oncogene, serine/threonine kinase)
- RHOA (ras homolog family member A)
- SLC9A1 (solute carrier family 9 member A1)
- SLC9A3 (solute carrier family 9 member A3)
- SRC (SRC proto-oncogene, non-receptor tyrosine kinase)
- TRPC6 (transient receptor potential cation channel subfamily C member 6)
